Disease: Familial Amyloid Polyneuropathies
Species: Rattus norvegicus
Database: Rat Genome Database disease ontology annotations
Description: Inherited disorders of the peripheral nervous system associated with the deposition of AMYLOID in nerve tissue. The different clinical types based on symptoms correspond to the presence of a variety of mutations in several different proteins including transthyretin (PREALBUMIN); APOLIPOPROTEIN A-I; and GELSOLIN.
Identifier: DOID:9001512
Synonyms: Amyloid Neuropathy Type 1; Appalachian Type Familial Amyloid Polyneuropathy; British Type Amyloid Polyneuropathy; familial amyloid neuropathies; Familial Amyloid Neuropathy, Andrade Type; Familial Amyloid Polyneuropathies
Parent terms: is a Nervous System Heredodegenerative Disorders; is a Familial Amyloidosis; is a Amyloid Neuropathies
Child terms with annotated genes: hereditary systemic amyloidosis 1 (2); lattice corneal dystrophy (4); hereditary systemic amyloidosis 3 (1)
Evidence codes: ISO sequence orthology

Genes annotated directly (5):
- F10 (coagulation factor X): ISO PMID:22624582
- F2 (coagulation factor II, thrombin): ISO PMID:22624582
- Ttr (transthyretin): ISO from ClinVar PMID:10036587; ISO from ClinVar PMID:10211412; ISO from CTD PMID:10529370; 5 more
- Pkp2 (plakophilin 2): ISO from ClinVar PMID:25351510
- Apoa1 (apolipoprotein A1): ISO from ClinVar PMID:25741868

Further genes annotated to more specific terms (4):
Gsn Clu Tgfbi Tacstd2
